ZFR
Homo sapiens, Enrichr library BioPlex 2017

Set type: proteins that physically interact with the named protein or belong to its complex
Resource: http://bioplex.hms.harvard.edu/

Genes (12):
APOBEC3D, CDX1, ELAVL2, FBXW11, FGF8, HNRNPA1, HNRNPR, ILF2, RBM4B, TRA2A, ZNF169, ZYX
